# serine-type aminopeptidase activity

Organism: Rattus norvegicus
Source: Gene Ontology annotations
Aspect: molecular function
Evidence codes: IDA direct assay

Catalysis of the hydrolysis of a single N-terminal amino acid residue from a polypeptide chain by a catalytic mechanism that involves a catalytic triad consisting of a serine nucleophile that is activated by a proton relay involving an acidic residue (e.g. aspartate or glutamate) and a basic residue (usually histidine).

Genes annotated directly (1):
- F11 (coagulation factor XI): enables, IDA PMID:10899350; IDA PMID:15331420

Identifier: GO:0070009
Parent terms: is a aminopeptidase activity; is a serine-type exopeptidase activity
